Organism: Homo sapiens
Source: Enrichr library Allen Brain Atlas 10x scRNA 2021
Set type: marker genes of a cell type
Resource: https://portal.brain-map.org/

Up-regulated or higher (232):
ABCB6, ACADVL, ACIN1, ACOX1, ADAM11, ADAM20, AGPAT5, ANKAR, ANKDD1A, AQP4-AS1, ARHGAP27P1, ARL17B, ATG10, ATG14, ATG16L1, ATP5F1C, BMS1, BRAT1, CAB39L, CALCOCO2, CC2D1A, CCNL2, CDS2, CENPW, CHCHD6,
CILK1, CNTRL, CPO, CREM, CRLS1, CSRNP2, CTBP2, CUTALP, CWC22, CYP4X1, DCTN4, DCUN1D2, DDX3Y, DELE1, DENR, DIDO1, DISP1, DNAI4, DPY19L2P2, DROSHA, DVL2, ECHDC1, EEF1B2, ENSA, ERRFI1,
FAHD2A, FAU, FERRY3, FILIP1L, FOXK1, FPGT-TNNI3K, FRA10AC1, GAA, GALNT16, GALNT9, GEMIN8, GFM1, GLDC, GLS2, GLUD1, GMPS, GNL3L, GOSR1, GPCPD1, GSTO2, GXYLT1P3, HERC2P2, HOOK1, ICE2, IDE,
IFNAR2, IFT25, IFT52, IL10RB, ILRUN, INTS3, JAKMIP3, JCAD, KANTR, KDM5D, LGALSL-DT, LINC00630, LINC02899, LOC100130459, LOC100288152, LOC100288430, LOC100289097, LOC100996732, LOC101060026, LOC101927300, LOC101927400, LOC101928020, LOC101928095, LOC101928436, LOC101929095,
LOC102725227, LOC105370348, LOC105371799, LOC105373568, LOC105373850, LOC105374497, LOC105376054, LOC105376055, LOC105376839, LOC105377043, LOC105379252, LOC401478, LOC403323, LOC728323, LRRC37A, LRRC37A2, LRRC40, MARK4, MEAF6, MRPL1, MRPS27, MSH4, MTARC2, MTM1, NAB1,
NACA, NAE1, NEURL1, NFIC, NHLRC2, NLGN4Y, NPHP4, NRBP2, NSUN2, NT5C3A, NUP54, NUTM2A-AS1, PACRGL, PARG, PARGP1, PARN, PCDH11Y, PCID2, PCNT, PDCD4, PER2, PI4KAP2, PPP1R7, PPP2R5B, PPP4R3A,
PRKY, PRPF39, RAB12, RALA, RBM41, RIMKLB, RNF34, RPL14, RPL19, RPL23, RPL24, RPL26, RPL3, RPL37, RPL37A, RPL6, RPS12, RPS14, RPS24, RPS25, RPS27A, RTF1, SCARA3, SEC61A2, SELENOF,
SKIC8, SLC12A6, SLC18B1, SLC9D1, SMARCE1, SMS, SPAST, SPTLC2, STAM2, STRN4, STX17, STX3, SUSD6, SYT12, TAF1B, TAMM41, TAS2R10, TBC1D2B, TBC1D9B, TBPL1, TENT4B, TGFBRAP1, TIPRL, TNFRSF21, TOMM7,
TPPP, TRAPPC10, TTTY10, TTTY14, TTTY15, TUT7, TXLNGY, TYW1B, UCHL3, UGGT1, UHMK1, UQCRB, USP9Y, UTY, UXS1, VIPR1, VWA5B2, WSCD2, XRN2, XRRA1, XXYLT1, ZBTB43, ZDHHC11, ZFR2, ZFY,
ZNF266, ZNF346, ZNF382, ZNF664-FAM101A, ZNF736, ZNF767P, ZNF800

Down-regulated or lower (8):
- SRGAP3 (SLIT-ROBO Rho GTPase activating protein 3)
- GRIA4 (glutamate ionotropic receptor AMPA type subunit 4)
- SLC44A5 (solute carrier family 44 member 5)
- CNTN4 (contactin 4)
- CAMK2N1 (calcium/calmodulin dependent protein kinase II inhibitor 1)
- NTM (neurotrimin)
- SPOCK3 (SPARC (osteonectin), cwcv and kazal like domains proteoglycan 3)
- GRM7 (glutamate metabotropic receptor 7)

Gene set: Human Exc L5-6 FEZF2 SH2D1B
